microRNA set: MPST
Species: Homo sapiens
Database: miEAA, NPInter mature

microRNAs (26):
- hsa-miR-105-3p
- hsa-miR-588
- hsa-miR-505-3p
- hsa-miR-211-5p
- hsa-miR-4500
- hsa-miR-181a-2-3p
- hsa-miR-493-3p
- hsa-miR-665
- hsa-miR-204-5p
- hsa-miR-593-3p
- hsa-miR-4458
- hsa-miR-219a-1-3p
- hsa-miR-1912-3p
- hsa-miR-95-3p
- hsa-miR-98-5p
- hsa-miR-3176
- hsa-miR-374b-3p
- hsa-miR-502-3p
- hsa-miR-449b-3p
- hsa-miR-1976
- hsa-miR-1204
- hsa-miR-4257
- hsa-miR-127-3p
- hsa-miR-1227-3p
- hsa-miR-1281
- hsa-miR-191-3p
